Organism: Homo sapiens
Source: miEAA, NPInter mature

microRNAs (37):
hsa-miR-765, hsa-miR-526b-3p, hsa-miR-664a-3p, hsa-miR-505-3p, hsa-miR-4266, hsa-miR-519a-3p, hsa-miR-125b-1-3p, hsa-miR-29b-2-5p, hsa-miR-519d-3p, hsa-miR-371a-3p, hsa-miR-519b-3p, hsa-miR-17-3p, hsa-miR-20b-3p, hsa-miR-590-3p, hsa-miR-106a-3p, hsa-miR-20a-3p, hsa-miR-106b-3p, hsa-miR-520h, hsa-miR-15b-5p, hsa-miR-557, hsa-miR-2110, hsa-miR-579-3p, hsa-miR-93-3p, hsa-miR-520a-3p, hsa-miR-125a-3p,
hsa-miR-525-3p, hsa-miR-519c-3p, hsa-miR-3174, hsa-miR-22-3p, hsa-miR-626, hsa-miR-629-3p, hsa-miR-507, hsa-miR-520g-3p, hsa-miR-877-3p, hsa-miR-4319, hsa-miR-4271, hsa-miR-143-3p

microRNA set: THRA
